Organism: Homo sapiens
Source: Harmonizome dataset DisGeNET Gene-Disease Associations
Set type: disease
Association: gene-disease associations curated from genetic association studies
Measurement: genetic association by data aggregation from genome-wide association and other genetic association studies

Genes (54):
AAAS ABCB6 AGTPBP1 AKR1C4 ALKBH7 AP2B1 APP ARHGEF2 ATM ATXN1 ATXN2 ATXN3 C4BPA C9orf72 CACNA1A CARD14 CASP3 CDR2 CDR2L CNTN4 CSTB CTNNBL1 DAB1 ELANE FLVCR1
GABRA3 GRM1 GRM5 HSPA5 HSPB1 LY6E MRE11 NPC1 NPC2 PARP1 PNKP PNPLA6 PRDX2 PRNP RUNX1T1 SAR1A SHQ1 SLC2A4RG SOX3 SPTBN2 SRY SYNE1 TDP1 TGM6 TOP1
UBA1 UBE2I VWA3B ZFYVE9

Gene list: Cerebellar Degeneration
Link: https://www.disgenet.org/browser/0/1/0/C0262404
